Organism: Mus musculus
Source: miEAA, miRPathDB GO Biological process mature

microRNAs (1):
- mmu-miR-16-5p

microRNA set: regulation of intracellular mRNA localization
